Human herpesvirus 6 (strain GS): curated Gene Ontology annotations
Source: UniProt-GOA
Evidence codes: EXP inferred from experiment

host cell plasma membrane (cellular component, GO:0020002)
- U47 (120 kDa Glycoprotein O): located in, EXP PMID:25694589
